# 46,XY partial gonadal dysgenesis

Organism: Homo sapiens
Source: DisGeNET, curated associations
Class: Disease or Syndrome

Associated genes (11):
- NR5A1 (nuclear receptor subfamily 5 group A member 1): score 0.31; ORPHANET; 1 papers
- SRY (sex determining region Y): score 0.31; ORPHANET; 1 papers
- NR0B1 (nuclear receptor subfamily 0 group B member 1): score 0.30; ORPHANET; 1 papers
- GATA4 (GATA binding protein 4): score 0.30; ORPHANET; 1 papers
- MAP3K1 (mitogen-activated protein kinase kinase kinase 1): score 0.30; ORPHANET; 1 papers
- SOX9 (SRY-box transcription factor 9): score 0.30; ORPHANET; 1 papers
- VAMP7 (vesicle associated membrane protein 7): score 0.30; ORPHANET; 1 papers
- WT1 (WT1 transcription factor): score 0.30; ORPHANET; 1 papers
- ZFPM2 (zinc finger protein, FOG family member 2): score 0.30; ORPHANET; 1 papers
- WWOX (WW domain containing oxidoreductase): score 0.30; ORPHANET; 1 papers
- DMRT3 (doublesex and mab-3 related transcription factor 3): score 0.30; ORPHANET; 1 papers

UMLS: C4510744
